voltage-gated sodium channel activity involved in cardiac muscle cell action potential (GO:0086006)
Mus musculus, miEAA, GO Annotations indirect mature

microRNAs (18):
mmu-miR-15a-5p, mmu-miR-709, mmu-miR-324-3p, mmu-miR-149-5p, mmu-miR-181a-5p, mmu-miR-9-3p, mmu-miR-298-5p, mmu-miR-3089-5p, mmu-miR-1195, mmu-miR-425-5p, mmu-miR-1199-5p, mmu-miR-9-5p, mmu-miR-301b-3p, mmu-miR-5135, mmu-miR-669d-5p, mmu-miR-490-3p, mmu-miR-671-5p, mmu-miR-17-5p
